Relations of Homo sapiens HLF in MSigDB transcription factor motif sets, through Pathway Commons

HLF controls expression of ABHD11; ABHD8; ACSL4; ADGRB3; ADGRG4; ADNP; ADRB2; AGO3; AKTIP; ALB; ALDH1A1; ANGPTL1; ANKRD40; ANO1; AP1S2; AQP9; ARHGAP44; ARID1B; ARRDC3; ATAD2; ATXN1; BAMBI; BCL6; BEST3; BHLHE40.
HLF controls expression of BSN; BUD31; CACNA2D3; CACNG2; CADM1; CALCRL; CALM1; CASK; CASS4; CCDC47; CD40LG; CDC42; CDH10; CDK8; CDKL5; CDKN2C; CDYL; CELF2; CHD2; CHN1; CLASP1; CLCN5; CLIC4; CNTF; COL15A1.
HLF controls expression of CREB5; CRIM1; CSNK1E; CTDSP1; CTSC; CXCL6; DCAF6; DDIT3; DDX5; DENND4A; DLX1; DLX5; DMD; DNAJA2; DPH3; DUSP14; ECM2; EEF2; EGFR; EIF4A1; ELAVL4; ELMOD1; EML4; ENSA; EPB41.
HLF controls expression of EPN2; ERF; ETV4; F5; FAIM2; FBXO3; FBXW4; FBXW7; FCHSD2; FGF21; FNBP1; FOXA1; FOXA2; FOXO3; FOXP1; GBX2; GPR85; GRHL2; GTPBP2; H2AC25; H2BC26; HERPUD1; HIVEP3; HNRNPA3; HNRNPH1.
HLF controls expression of HOXA4; HOXB6; HOXC4; HOXC6; HRH3; HS6ST2; HSPA4L; IFNG; IL27; IL4; ING1; INPP4A; IP6K2; IRF2BP1; JPH3; KLF9; KLHL7; KRT23; KRTAP19-5; LEMD2; LGALSL; LGSN; LINC00114; LONRF3; LOX.
HLF controls expression of LRRTM4; MACO1; MAP2K6; MAP4; MBNL2; MECP2; MEIS2; MEOX2; MIDEAS; MIOX; MKNK2; MPP2; MRC2; MYL6B; NAA60; NAPEPLD; NDST3; NEUROD1; NEUROD6; NFIL3; NFKBIZ; NPTX1; NPVF; NR1D1; NR2F2.
HLF controls expression of NREP; NTRK1; NUFIP2; NYX; OCRL; OSBPL6; OTP; OTX2; OXNAD1; PALS2; PCBP2; PCSK2; PDAP1; PDE4D; PDGFRL; PDP1; PDXP; PDZD8; PELI2; PFN2; PHC3; PIK3R1; PIP5K1A; PKNOX2; PLAG1.
HLF controls expression of PLCB1; PNMA1; POGZ; POU4F1; PPL; PREX2; PRICKLE1; PRKAA2; PRKAG1; PRKG1; PTHLH; RASGEF1A; RASL10B; RBFOX1; RBFOX2; RCC2; RGR; RHOBTB2; RMDN3; ROBO1; RORA; RPRD2; RPS6KA3; S100PBP; SECISBP2L.
HLF controls expression of SEMA6D; SERTAD4; SETD7; SH2B3; SHMT2; SLC24A2; SLIT3; SMARCAD1; SPIB; SPMIP6; SPRED1; SPRR1B; SPRY4; SREBF2; STK35; SULF1; SUMO1; SYT11; TAC1; TAGLN3; TBX6; TCEAL7; TFEB; TMEM154; TNFSF13.
HLF controls expression of TNFSF15; TNNC2; TNS2; TOB1; TOP1; TREX1; TRIM8; TSC22D1; TSC22D3; TTC39B; TXLNG; UBE2E2; USP2; USP9X; VNN3P; WNT3A; XK; XPO7; YWHAG; ZBTB12; ZBTB18; ZBTB21; ZDHHC14; ZDHHC2; ZDHHC5.
HLF controls expression of ZFYVE9; ZNF654; ZNF687; ZNF711.